Organism: Mus musculus
Source: miEAA, miRTarBase mature

microRNAs (3):
mmu-miR-340-5p, mmu-miR-30e-5p, mmu-miR-15a-5p

microRNA set: Prr14l
